# Food intolerance (disorder)

Organism: Homo sapiens
Source: DisGeNET, all sources
Class: Disease or Syndrome

Score 0.1 to 0.3 (4):
- ELN (elastin)
- ALG3 (ALG3 alpha-1,3- mannosyltransferase)
- MLXIPL (MLX interacting protein like)
- COG8 (component of oligomeric golgi complex 8)

Score below 0.1, mostly text-mined (4):
- FOXO3 (forkhead box O3)
- IL15 (interleukin 15)
- SLC7A7 (solute carrier family 7 member 7)
- ATG16L1 (autophagy related 16 like 1)

UMLS: C0149696
